Organism: Homo sapiens
Source: miEAA, NPInter mature

microRNAs (30):
- hsa-miR-128-3p
- hsa-miR-202-3p
- hsa-miR-216a-3p
- hsa-miR-27a-3p
- hsa-miR-27b-3p
- hsa-miR-302a-3p
- hsa-miR-302b-3p
- hsa-miR-302c-3p
- hsa-miR-302d-3p
- hsa-miR-30a-3p
- hsa-miR-30b-3p
- hsa-miR-30c-1-3p
- hsa-miR-30d-3p
- hsa-miR-30e-3p
- hsa-miR-365a-3p
- hsa-miR-365b-3p
- hsa-miR-3681-3p
- hsa-miR-4256
- hsa-miR-508-3p
- hsa-miR-520b-3p
- hsa-miR-520c-3p
- hsa-miR-520e-3p
- hsa-miR-526b-3p
- hsa-miR-548c-3p
- hsa-miR-592
- hsa-miR-597-5p
- hsa-miR-599
- hsa-miR-877-3p
- hsa-miR-9-3p
- hsa-miR-93-3p

microRNA set: KIAA1147
